Organism: Mus musculus
Source: Gene Ontology annotations
Aspect: biological process
Evidence codes: ISO sequence orthology

Genes annotated directly (1):
- Tcaf1 (TRPM8 channel-associated factor 1): involved in, ISO

Further genes annotated to more specific terms (2):
- Clcn2 (chloride channel, voltage-sensitive 2)
- Ptafr (platelet-activating factor receptor)

GO term: positive regulation of anion channel activity
Any process that activates or increases the frequency, rate or extent of anion channel activity.
Identifier: GO:1901529
Synonyms: up regulation of anion channel activity; up-regulation of anion channel activity; upregulation of anion channel activity
Parent terms: is a positive regulation of ion transmembrane transporter activity; is a positive regulation of anion transmembrane transport
Child terms with annotated genes: positive regulation of voltage-gated chloride channel activity (2)
